# immunodeficiency 117

Organism: Xenopus tropicalis
Source: Alliance of Genome Resources disease annotations
Evidence codes: IEA electronic annotation

A T cell and NK cell immunodeficiency that is characterized by increased susceptibility to disseminated mycobacterial infection apparent in early childhood and that has material basis in homozygous mutation in the IRF1 gene on chromosome 5q31.

Associated genes (1):
- irf1 (interferon regulatory factor 1): implicated via orthology, IEA based on IRF1 (Hsa)

Identifier: DOID:0061083
Synonyms: IMD117; Immunodeficiency 117, mycobacteriosis, autosomal recessive
Parent terms: is a autosomal recessive disease; is a T cell and NK cell immunodeficiency; is a Nontuberculous Mycobacterium Infections
